positive regulation of behavioral fear response (GO:2000987)
Homo sapiens, miEAA, GO Annotations indirect mature

microRNAs (24):
- hsa-miR-484
- hsa-miR-214-3p
- hsa-miR-93-5p
- hsa-miR-17-5p
- hsa-miR-548x-3p
- hsa-miR-335-5p
- hsa-miR-223-3p
- hsa-miR-4668-5p
- hsa-miR-26b-5p
- hsa-miR-548j-3p
- hsa-miR-21-5p
- hsa-miR-548aj-3p
- hsa-let-7b-5p
- hsa-miR-548ae-3p
- hsa-miR-17-3p
- hsa-let-7c-5p
- hsa-miR-548aq-3p
- hsa-miR-135b-5p
- hsa-miR-23a-3p
- hsa-miR-548ah-3p
- hsa-miR-499a-3p
- hsa-miR-7844-5p
- hsa-miR-92a-3p
- hsa-miR-548am-3p
